# endometrial cancer

Organism: Homo sapiens
Source: PTMsigDB
Category: disease-associated sites curated by PhosphoSitePlus

Proteins with sites that go up (11):
- AKT1 (AKT serine/threonine kinase 1): T308 up; PMID 35253622
- COPB2 (coat protein complex I subunit beta 2): T828 up; PMID 34676262
- EZH2 (enhancer of zeste 2 polycomb repressive complex 2 subunit): T487 up; PMID 34381492
- FUBP1 (far upstream element binding protein 1): S630 up; PMID 35274005
- KRT17 (keratin 17): S24 up; S39 up; S13 up; S32 up; PMID 35116305
- MSH6 (mutS homolog 6): S227 up; S830 up; PMID 34941572
- MTOR (mechanistic target of rapamycin kinase): S2448 up; PMID 35253622
- PAK4 (p21 (RAC1) activated kinase 4): S474 up; PMID 26218748
- PRKAA1 (protein kinase AMP-activated catalytic subunit alpha 1): S467 up; PMID 31358902
- SMARCA4 (SWI/SNF related BAF chromatin remodeling complex subunit ATPase 4): S695 up; S613 up; S699 up; PMID 34675941
- SND1 (staphylococcal nuclease and tudor domain containing 1): S426 up; PMID 32645525

Proteins with sites that go down (1):
- RIPOR1 (RHO family interacting cell polarization regulator 1): S351 down; PMID 35201499

Proteins with sites that go both ways (1):
- HSF1 (heat shock transcription factor 1): S303 up; S363 down; PMID 34239690
